Organism: Homo sapiens
Source: miEAA, miRWalk GO mature

microRNAs (14):
hsa-let-7i-5p, hsa-miR-122-5p, hsa-miR-155-5p, hsa-miR-19a-3p, hsa-miR-19b-3p, hsa-miR-221-3p, hsa-miR-26a-5p, hsa-miR-30b-5p, hsa-miR-30c-5p, hsa-miR-335-5p, hsa-miR-628-3p, hsa-miR-7-5p, hsa-miR-92a-3p, hsa-miR-940

microRNA set: GO0019210 kinase inhibitor activity
